# fungal-type vacuole

Organism: Candidozyma auris
Source: Gene Ontology annotations
Aspect: cellular component
Evidence codes: IEA electronic annotation

A vacuole that has both lytic and storage functions. The fungal vacuole is a large, membrane-bounded organelle that functions as a reservoir for the storage of small molecules (including polyphosphate, amino acids, several divalent cations (e.g. calcium), other ions, and other small molecules) as well as being the primary compartment for degradation. It is an acidic compartment, containing an ensemble of acid hydrolases. At least in S. cerevisiae, there are indications that the morphology of the vacuole is variable and correlated with the cell cycle, with logarithmically growing cells having a multilobed, reticulated vacuole, while stationary phase cells contain a single large structure.

Genes annotated directly: located in, IEA (14):
B9J08_003391 B9J08_005165 B9J08_004776 B9J08_004797 B9J08_004259 B9J08_004206 B9J08_002173 B9J08_003983 B9J08_002146 B9J08_000756 B9J08_005081 B9J08_001464 TPK2 B9J08_004648

Further genes annotated to more specific terms (11):
B9J08_000023 B9J08_000056 B9J08_000235 B9J08_000602 B9J08_001383 B9J08_001776 B9J08_003355 B9J08_003883 B9J08_004240 B9J08_004827 B9J08_004948

Identifier: GO:0000324
Synonyms: vacuole, cell cycle-correlated morphology
Parent terms: is a storage vacuole; is a lytic vacuole
Child terms with annotated genes: fungal-type vacuole lumen (3); fungal-type vacuole membrane (8)
